Set: PMC3896626 F2
Species: Homo sapiens
Database: Enrichr library PFOCR Pathways 2023
Study: PMC3896626
Set type: genes read from a pathway figure of a published paper
Resource: https://pfocr.wikipathways.org/

Genes (15):
- ATM (ATM serine/threonine kinase)
- BAD (BCL2 associated agonist of cell death)
- BAX (BCL2 associated X, apoptosis regulator)
- BCL2 (BCL2 apoptosis regulator)
- BID (BH3 interacting domain death agonist)
- CASP3 (caspase 3)
- CASP6 (caspase 6)
- CASP8 (caspase 8)
- CASP9 (caspase 9)
- FADD (Fas associated via death domain)
- FAS (Fas cell surface death receptor)
- IL3 (interleukin 3)
- NGF (nerve growth factor)
- TNF (tumor necrosis factor)
- TRADD (TNFRSF1A associated via death domain)
